Propionibacterium freudenreichii subsp. shermanii: curated Gene Ontology annotations
Source: UniProt-GOA
Evidence codes: EXP inferred from experiment; IPI physical interaction

methylmalonyl-CoA carboxytransferase activity (molecular function, GO:0047154)
- Q8GBW6 (Methylmalonyl-CoA carboxyltransferase 12S subunit): enables, EXP PMID:8366018

methylmalonyl-CoA mutase activity (molecular function, GO:0004494)
- mutB (Methylmalonyl-CoA mutase large subunit): enables, EXP PMID:9772164

protein binding (molecular function, GO:0005515)
- mutA (Methylmalonyl-CoA mutase small subunit): enables, IPI with UniProtKB:P11653 PMID:10387043; enables, IPI with UniProtKB:P11653 PMID:10924114; enables, IPI with UniProtKB:P11653 PMID:9772164
- mutB: enables, IPI with UniProtKB:P11652 PMID:10387043; enables, IPI with UniProtKB:P11652 PMID:10924114; enables, IPI with UniProtKB:P11652 PMID:9772164

superoxide dismutase activity (molecular function, GO:0004784)
- sodA (Superoxide dismutase [Mn/Fe]): enables, EXP PMID:7575431
